# protein localization to nuclear periphery

Organism: Saccharomyces cerevisiae S288C
Source: Gene Ontology annotations
Aspect: biological process
Evidence codes: IMP mutant phenotype

A process in which a protein is transported to, or maintained in, a location within the nuclear periphery.

Genes annotated directly (2):
- GCN4 (amino acid starvation-responsive transcription factor GCN4): involved in, IMP PMID:31211995
- CDC28 (cyclin-dependent serine/threonine-protein kinase CDC28): involved in, IMP (has input GAL1) PMID:20702586; IMP (has input INO1) PMID:20702586

Identifier: GO:1990139
Parent terms: is a protein localization to nucleus
